# PIP4K2C (phosphatidylinositol-5-phosphate 4-kinase type 2 gamma)

Organism: Homo sapiens
Source: KEA3, GTEx.coexp library
Content: genes co-expressed with the kinase across GTEx samples

Co-expressed genes (300):
ACAN, ACTA2, ACTN4, ADSS2, AFTPH, AGR2, AKR1B10, AMBRA1, ANKRD22, ANXA10, AP1M2, ARF5, ARHGAP32, ARHGEF39, ASXL3, ATL1, ATP8B1, ATRNL1, ATXN7L3, B3GNT3, B4GALNT3, BCAS3, BTBD10, C1orf116, C1orf210,
C9orf152, CA2, CA9, CAMK2G, CAMKK1, CAPN8, CAPN9, CARMIL1, CASC18, CASK, CBLN2, CCDC3, CCDC6, CCKBR, CCNO, CDC42BPG, CDC50B, CDH1, CDS1, CEP170B, CHMP4C, CKMT1A, CLDN18, CNNM2, CNTN4,
COL14A1, COL8A2, CORO2A, CRB3, CRLF1, CSRP2, CTSE, CXCL17, CYP2R1, CYP2S1, CYP4X1, CYTH2, DACT3, DACT3-AS1, DCTN2, DGCR2, DLG3, DOK4, DPP10-AS1, DSTN, DUSP19, EHD3, ELMO3, ENC1, EPN3,
ERLN, ESRP1, FBLIM1, FBXL19, FBXL2, FER1L6, FHL5, FLNA, FMN1, FOXC1, FOXC2, FOXP4, FOXQ1, FREM3, FRK, FSTL4, FZD3, GALE, GALNT3, GALNT7, GCNT4, GFUS, GGT6, GKN1, GKN2,
GLOD4, GMDS, GPR20, GPR63, GPRC5C, GRM2, GSKIP, GSTO2, HCCAT5, HEY2, HGS, HOOK1, HS6ST3, HTR1B, HTR2A, HTR3B, IGF1R, IGFBPL1, IL17RE, INAVA, IP6K1, ITGA3, ITPR1, JAG1, JAK2,
KALRN, KAT5, KAT7, KATNB1, KCNB2, KCNS1, KCNV1, KDF1, KIAA1671, KLHL26, KRTCAP3, LANCL3, LDOC1, LINC00507, LINC01007, LINC01123, LINC01139, LINC01592, LINC02181, LINC02263, LINC02381, LINC02398, LINC02523, LIPH, LLGL2,
LMO4, LMTK2, LRATD1, LSR, MAL2, MANSC1, MAP3K21, MAPK13, MATCAP2, MCAM, MCHR2, MICALL1, MISP3, MNT, MPP7, MRAP2, MROH3P, MRTFA, MST1R, MUC1, MUC5AC, MUCL3, MYO1D, MYO3A, MYO5B,
NCALD, NCOA6, NELL1, NET1, NHSL3, NOTCH3, NPTN, NTF3, NTRK3, NXPH3, OCA2, OR14I1, OSBPL2, OTUB1, OVOL2, OXR1, P2RX1, PAK1, PAK6, PARD6B, PART1, PCDH7, PGAP4, PGC, PHF24,
PI4KA, PIK3C2G, PITPNA, PLCD1, PLEKHG3, PLS3, PPP1R11, PPP1R14A, PRDM16, PRDM16-DT, PRSS8, PSCA, PTPRK, RAB27B, RAB40C, RAP1GAP2, RASL12, RCAN2, RETREG2, RFLNA, RGS4, RGS5, RGS7BP, RIMS3, RPS6KA6,
RTP1, RUSC1, S100P, SAP130, SDCBP2, SERAC1, SF3B4, SHROOM3, SLC25A34-AS1, SLC25A5, SLC26A6, SLC27A4, SLC30A3, SLC45A4, SLC60A1, SLC9A1, SLC9A2, SLC9A4, SMARCA4, SMIM22, SMURF1, SOHLH1, SOWAHB, SPINT1, SPINT2,
SPRYD3, SPTBN2, SRC, SREBF2, SSBP3, STAC2, STRIP1, STX19, STYK1, SUDS3, SUSD5, SYTL2, TAGLN, TASP1, TBR1, TBXA2R, TCF20, TENT5B, TFF1, TFF2, TIAM2, TJP3, TMEM181, TMEM183A, TOLLIP,
TOM1L1, TPRG1L, TRABD2B, TSLIG3C, TTLL12, USP5, VILL, VMA22, VPS33B, VPS35, VPS37C, VSIG1, VSIG2, VWA2, WDR1, WIPF2, WWP2, XYLT2, YWHAH, YWHAZ, ZBTB22, ZBTB7A, ZDHHC23, ZNF362, ZNF57
